# phospholipid-translocating ATPase complex (GO:1990531)

Organism: Homo sapiens
Source: miEAA, GO Annotations indirect mature

microRNAs (261):
hsa-miR-4716-5p, hsa-miR-122b-5p, hsa-miR-6741-5p, hsa-miR-181b-5p, hsa-miR-762, hsa-miR-6888-5p, hsa-miR-6729-5p, hsa-miR-4751, hsa-miR-548i, hsa-miR-4478, hsa-miR-208b-5p, hsa-miR-519b-5p, hsa-miR-770-5p, hsa-miR-652-3p, hsa-miR-487a-3p, hsa-miR-519c-5p, hsa-miR-92a-3p, hsa-miR-4295, hsa-miR-365a-5p, hsa-miR-28-3p, hsa-miR-5680, hsa-miR-548j-5p, hsa-miR-675-5p, hsa-miR-140-3p, hsa-miR-4781-3p,
hsa-miR-148b-3p, hsa-miR-3925-5p, hsa-miR-190a-3p, hsa-miR-665, hsa-miR-4784, hsa-miR-548ap-5p, hsa-miR-6860, hsa-miR-548y, hsa-miR-4282, hsa-miR-7705, hsa-miR-6890-5p, hsa-miR-4499, hsa-miR-4689, hsa-miR-548c-5p, hsa-miR-548au-5p, hsa-miR-3929, hsa-miR-5694, hsa-miR-6720-5p, hsa-miR-210-3p, hsa-miR-5186, hsa-miR-151a-5p, hsa-miR-548as-5p, hsa-miR-21-5p, hsa-miR-183-3p, hsa-miR-548am-5p,
hsa-miR-8054, hsa-miR-3919, hsa-miR-508-5p, hsa-miR-891a-5p, hsa-miR-548ar-5p, hsa-miR-617, hsa-miR-154-3p, hsa-miR-4276, hsa-miR-335-5p, hsa-miR-656-3p, hsa-miR-6880-5p, hsa-miR-765, hsa-miR-487b-5p, hsa-miR-6840-3p, hsa-miR-151b, hsa-miR-6855-5p, hsa-miR-4452, hsa-miR-1271-5p, hsa-miR-3133, hsa-miR-6875-5p, hsa-miR-548l, hsa-miR-766-3p, hsa-miR-548ab, hsa-miR-3187-5p, hsa-miR-377-5p,
hsa-miR-548ae-5p, hsa-miR-454-3p, hsa-miR-2115-3p, hsa-miR-455-3p, hsa-miR-222-3p, hsa-miR-136-5p, hsa-miR-3666, hsa-miR-548g-3p, hsa-miR-519c-3p, hsa-miR-4498, hsa-miR-182-3p, hsa-miR-548h-5p, hsa-miR-6832-5p, hsa-miR-744-5p, hsa-miR-548n, hsa-miR-550b-2-5p, hsa-miR-377-3p, hsa-miR-4666a-5p, hsa-miR-548aq-5p, hsa-miR-4696, hsa-miR-30e-3p, hsa-miR-4780, hsa-miR-3170, hsa-miR-4671-3p, hsa-miR-3606-3p,
hsa-miR-4649-5p, hsa-miR-548av-5p, hsa-miR-519b-3p, hsa-miR-522-5p, hsa-miR-548ak, hsa-miR-7847-3p, hsa-miR-182-5p, hsa-miR-4492, hsa-miR-7845-5p, hsa-miR-3121-3p, hsa-miR-3152-3p, hsa-miR-513c-3p, hsa-miR-99a-5p, hsa-miR-3689d, hsa-miR-215-5p, hsa-miR-485-5p, hsa-miR-5190, hsa-miR-3936, hsa-miR-100-5p, hsa-miR-211-3p, hsa-miR-5590-3p, hsa-miR-192-5p, hsa-miR-4712-5p, hsa-miR-548k, hsa-miR-193b-3p,
hsa-miR-99b-5p, hsa-miR-3144-3p, hsa-miR-129-5p, hsa-miR-4487, hsa-miR-26b-5p, hsa-miR-1323, hsa-miR-487a-5p, hsa-miR-3915, hsa-miR-5585-3p, hsa-miR-548o-5p, hsa-miR-30d-3p, hsa-miR-939-3p, hsa-miR-5004-5p, hsa-miR-4777-5p, hsa-miR-130b-3p, hsa-miR-655-5p, hsa-miR-520c-5p, hsa-miR-181a-5p, hsa-miR-548a-5p, hsa-miR-6858-5p, hsa-miR-5189-5p, hsa-miR-548ad-5p, hsa-miR-197-3p, hsa-miR-518e-5p, hsa-miR-877-5p,
hsa-miR-4799-5p, hsa-miR-8067, hsa-miR-2278, hsa-miR-4473, hsa-miR-6512-3p, hsa-miR-4705, hsa-miR-6736-5p, hsa-miR-301a-3p, hsa-miR-423-3p, hsa-miR-769-5p, hsa-miR-196a-3p, hsa-miR-518f-5p, hsa-miR-4311, hsa-miR-16-5p, hsa-miR-548b-5p, hsa-miR-4735-5p, hsa-miR-32-3p, hsa-miR-6499-3p, hsa-miR-3126-5p, hsa-miR-3713, hsa-miR-193b-5p, hsa-miR-3127-3p, hsa-miR-331-3p, hsa-miR-193a-3p, hsa-miR-484,
hsa-miR-8485, hsa-miR-6516-5p, hsa-miR-6849-3p, hsa-miR-7703, hsa-miR-548o-3p, hsa-miR-599, hsa-miR-4708-5p, hsa-miR-5011-3p, hsa-miR-520f-3p, hsa-miR-661, hsa-miR-548bb-5p, hsa-miR-548w, hsa-miR-301b-3p, hsa-miR-5001-5p, hsa-miR-5087, hsa-miR-6134, hsa-miR-181c-5p, hsa-miR-34b-3p, hsa-miR-3692-3p, hsa-miR-6756-3p, hsa-miR-18a-3p, hsa-miR-4793-3p, hsa-miR-142-5p, hsa-miR-202-5p, hsa-miR-181d-5p,
hsa-miR-1227-3p, hsa-miR-337-3p, hsa-miR-20a-5p, hsa-miR-128-3p, hsa-miR-518d-5p, hsa-miR-519a-3p, hsa-miR-30a-5p, hsa-miR-5011-5p, hsa-miR-4262, hsa-miR-9-5p, hsa-miR-493-3p, hsa-miR-4775, hsa-miR-559, hsa-miR-4468, hsa-miR-4480, hsa-miR-612, hsa-miR-383-5p, hsa-miR-6086, hsa-miR-4494, hsa-miR-590-3p, hsa-miR-6851-5p, hsa-miR-548ay-5p, hsa-miR-124-3p, hsa-miR-548av-3p, hsa-miR-519a-5p,
hsa-miR-29b-1-5p, hsa-miR-523-5p, hsa-miR-4263, hsa-miR-27a-3p, hsa-miR-302c-3p, hsa-miR-3074-3p, hsa-miR-512-3p, hsa-miR-6501-3p, hsa-miR-4701-3p, hsa-miR-1262, hsa-miR-513a-3p, hsa-miR-3150b-3p, hsa-miR-6884-5p, hsa-miR-30a-3p, hsa-miR-6508-5p, hsa-miR-3161, hsa-miR-526a-5p, hsa-miR-96-5p, hsa-miR-208a-5p, hsa-miR-548p, hsa-miR-6873-5p, hsa-miR-558, hsa-miR-6857-3p, hsa-miR-1224-5p, hsa-miR-26a-5p,
hsa-miR-576-5p, hsa-miR-365b-5p, hsa-miR-130a-3p, hsa-miR-3160-3p, hsa-miR-1285-3p, hsa-miR-4756-3p, hsa-miR-6793-3p, hsa-miR-6761-5p, hsa-miR-4743-5p, hsa-miR-548d-5p, hsa-miR-4759
